Organism: Mus musculus
Source: miEAA, miRBase Seed family mature

microRNAs (1):
mmu-miR-1955-5p

microRNA set: GUCCCAG
